# GOBP_REGULATION_OF_DELAYED_RECTIFIER_POTASSIUM_CHANNEL_ACTIVITY

Organism: Mus musculus
Source: MSigDB 2026.2.Mm, GO biological process

regulation of delayed rectifier potassium channel activity

Members (9):
Kcnrg, Kcne3, Kcne2, Kcnq1, Ank3, Kcne1, Kcnab1, Vamp2, Mtnr1b

Exact source: GO:1902259
